# regulation of branching involved in salivary gland morphogenesis

Organism: Sus scrofa
Source: Gene Ontology annotations
Aspect: biological process
Evidence codes: IBA biological aspect of ancestor

Any process that modulates the rate, frequency, or extent of branching morphogenesis in the salivary gland epithelium.

Genes annotated directly (1):
- BTBD7 (BTB domain containing 7): involved in, IBA

Identifier: GO:0060693
Parent terms: is a regulation of morphogenesis of a branching structure; is a regulation of morphogenesis of an epithelium; is a regulation of animal organ morphogenesis
Regulates: regulates branching involved in salivary gland morphogenesis
